Organism: Homo sapiens
Source: Harmonizome dataset Reactome Pathways 2024
Set type: pathway
Association: protein-pathway associations from curated pathways
Measurement: association by literature curation

Genes (29):
ASZ1 DDX4 FKBP6 HENMT1 HSP90AA1 MAEL MOV10L1 MYBL1 PIWIL1 PIWIL2 PIWIL4 PLD6 POLR2A POLR2B POLR2C POLR2D POLR2E POLR2F POLR2G POLR2H POLR2I POLR2J POLR2K POLR2L TDRD1
TDRD12 TDRD6 TDRD9 TDRKH

Gene set: PIWI-interacting RNA (piRNA) biogenesis
Link: https://reactome.org/PathwayBrowser/#/R-HSA-5601884
